palmoplantar keratoderma and congenital alopecia 1
Homo sapiens, Alliance of Genome Resources disease annotations

An ectodermal dysplasia characterized by autosomal dominant inheritance of severe hyperkeratosis, congenital alopecia, and in some patients nail anomalies that has material basis in heterozygous mutation in GJA1 on 6q22.31.

Identifier: DOID:0111244
Synonyms: autosomal dominant palmoplantar hyperkeratosis and congenital alopecia; autosomal dominant palmoplantar keratoderma and congenital alopecia; keratoderma-hypotrichosis-leukonychia totalis syndrome; palmoplantar keratoderma and congenital alopecia, Stevanovic type; PPKCA1; PPK-CA, Stevanovic type
Parent terms: is a physical disorder; is a ectodermal dysplasia; is a Alopecia Congenita Keratosis Palmoplantaris
Evidence codes: IAGP association of genotype and phenotype

Associated genes (1):
- GJA1 (gap junction protein alpha 1): implicated, IAGP
